Transcription factor: SNAI1 (snail family transcriptional repressor 1)
Species: Homo sapiens
Database: ChEA3 tissue library, skin
Content: genes co-expressed with the factor in samples of this tissue

Co-expressed genes (300):
RP11-232D9.1 RP11-381E24.4 AC018867.1 DPRXP3 CCDC127 ZNF652P1 ANKRD34A RP11-22B23.2 RP11-381E24.1 RPL39P36 RP11-494K3.2 CTC-479C5.11 RPL23AP73 SNAPIN AC021016.7 AC019129.1 RP11-367E12.4 GABARAP ASPHD1 PEX39 AC025750.5 SLC46A1 RPL21P131 RP4-781L3.1 RPSAP61
POLR1E RPL10AP3 RP11-627K11.1 RPS2P52 FKBP11 ARPC3P5 CALM1P1 SERPINB6 ATOH8 RPS4XP23 ANAPC15 RP3-337H4.6 PTMAP4 BTF3L4P1 TOX2 HS3ST3A1 DECR1 HSPA8P1 CTC-484M2.1 RP11-941H19.1 RPL19P11 RP5-882O7.1 POP5 FOXRED1 RPS20P10
BCL7B ZDHHC8BP RP11-366M4.17 AC006028.11 SNRPFP1 TPI1P4 RPS2P7 PRKRIP1 RP11-57C19.2 RP11-630I5.1 SWI5 RP11-466F5.6 RP5-1056L3.3 AC007325.3 AC023491.1 MRPL57 ID2 DDX28 RP11-529H20.3 PQBP1 RPL23AP8 GATA2 DOCK8-AS1 HMGB1P39 IFITM2
PPP1R3G RP11-76E16.2 RP11-140C5.3 RPL21P8 ATP5PDP3 RP11-113C12.2 POLR2L ID3 MIEN1 CTA-215D11.4 MFSD2B COX7A1 GMCL2 SMPD4 NDUFB6 ATIC HSPA8P5 CTRL AC008753.3 REXO2 WDR45BP1 RNF24 VDAC1P4 MYL6P1 TWIST1
RPL21P39 BCAS2 TPM2 HIBADH MAP1B RP11-242C24.2 CTC-232H10.1 RANBP17 RP11-72H11.1 RP11-417N10.5 CTD-2090I13.3 RPL7P16 RP11-402L1.12 FTLP3 GAPDHP68 RP1-159M24.1 MRPL20P1 FTLP15 MED18 CTC-458A3.1 RP11-400K9.1 ATP5PF CLCC1 RP11-697H10.1 TMSB4XP4
CDC42EP2 RP11-681N23.1 TMEM14C ABHD11 BTF3P10 LGALS1 HNRNPA1P32 FTLP2 ATP6V0E1 DMAP1 CIAO2B RP11-558O12.1 RP11-12K11.1 CLIC4P3 RAB3A CHRNG TMEM203 RPS11P7 ZNF321P RP11-155G14.1 DHDDS PABPC1P9 TXN2 FKBP1C PSMB4
CCDC157 AC079250.1 PARP16 RP11-217O12.1 RAI14 TMX4 MYL6 SNRPC NOXO1 ATP5F1EP2 CLEC17A FRMD1 ZNHIT1 RP11-32P22.1 YWHAZP2 C11orf68 CRLF2 RP11-685B14.1 ZSCAN22 EEF1A1P41 CTD-2218G20.1 RPL19P13 RPL23AP19 EXOC3L2 SLC36A3
FKBP2 PCOLCE RP11-601I15.1 AC009245.3 RPL5P5 MYL6P5 GAPDHP23 SPMAP1 RPS24P13 GSTT4 INAFM1 SERF2 RPL5P12 SCN11A FHL2 RP11-154P18.2 RPL7P6 CASP16P ELOBP2 ACTBP2 RP13-258O15.1 RP3-417G15.1 PDF TIMP1 IPMKP1
RPS12P26 RP11-345K20.2 RPSAP4 ARID5B CREB3 SPOCD1 GSTM3 CTD-2651B20.5 MRPS24 HNRNPA1P13 HNRNPA1L3 CYP2F1 CD300LG WDR25 RPS3P6 MAD2L2 LIN7B ZNF408 CDK2AP2 GPX4 RP11-540B6.3 RP11-462L8.2 RP11-436H11.1 HSP90AB6P CLVS1
FBXL12 RP4-778K6.1 RPL13P6 STOML2 GLIS1 CALHM2 AL360294.1 RP11-244J10.1 AC074019.2 KLHL35 RP11-690D19.1 RRAS SELENOM ACTBP8 S100A13 RP11-109N23.6 MRPS28 MGLL GNG11 EMC9 RPL7P47 POPDC3 TESK1 MESD NHERF2
MRPS7 PSMC1 RP11-100N21.1 TGFB1I1 RBPJP6 RP11-829H16.2 DNAJC30 MYLKP1 RPL12P30 SMIM19 SLC2A10 RPL21P10 ACTBP14 VKORC1 RPS27AP2 FKRP NR2F1 RP11-158L12.2 MAP1A GAPDHP64 ORAI3 RP11-26H16.1 ARPC3 CTD-3035D6.1 RPL18AP16
CUTA TBC1D10B RP11-157F20.1 ENPP1 NGF RPL5P8 CALU HSPB2 HNRNPA1P8 EEF1A1P38 ARIH2 COMMD4 GLIPR2 INHCAP WNT5B RPSAP46 SRA1 HPS1 BTN2A1 LRRC74BNL COPZ2 FAM162B RPL23AP57 KCTD21 MEI1
